Organism: Macaca mulatta
Source: Gene Ontology annotations
Aspect: cellular component
Further genes annotated only to more specific terms: 582
Evidence codes: IBA biological aspect of ancestor; IEA electronic annotation; ISS sequence or structural similarity

Genes annotated directly (2):
- HNRNPA1: part of, IEA; ISS
- APOBEC3G (apolipoprotein B mRNA editing enzyme catalytic subunit 3G): part of, IEA; ISS

Genes annotated directly: part of, IEA (103):
KLHL23 HNRNPAB AKAP8L LARP6 RPL26 RPL7 SLIRP NUCLEOLIN HNRNPH2 RPP21 HNRNPA3 GAPDH MEPCE XPO1 SUZ12 LARP7 A0A5F7ZHN2 RPS5 NSRP1 JRK TEFM EEFSEC RPP14 A0A5F8ALZ7 BOP1
MRPL41 JMJD6 RIGI AGO2 CSNK1E ILF2 TDRD7 CBX5 ZC3H14 MRPS5 TOP2A RPS2 F7EK10 ZNF827 RPL7A GSK3B TEP1 RPS3 ZNF514 SRRT A0A5F7ZP71 BRCA1 RPS9 SNU13 KDM5B
ERG DDX5 RPL27 NFATC2 LRRK2 DDX1 HSPA8 RPL5 GTF3C1 SLBP ZFP36L1 FMR1 HNRNPA2B1 LRPPRC F7CL83 ACTN4 RNF135 RPL22 CBX1 RPS4X CASC3 NUP98 HSF1 NCBP1 ZFP36
SSB CPSF6 PHAX A0A1D5QLL8 HNRNPL TDRD1 SUV39H1 F7DZT6 F7GMK6 HNRNPK EPRS1 JARID2 ZC3H18 HNRNPD DAZAP1 XRCC5 RUVBL1 RNF2 ILF3 JAKMIP1 MVP DYRK2 IGF2BP1 HNRNPH1 HDAC1
YY1 ACTB NUP62

Genes annotated directly: part of, IBA (124):
- A0A1D5QKR8
- A0A5F7Z7Q5
- A0A5F7ZBJ7
- A0A5F7ZBQ7
- A0A5F7ZCK5
- A0A5F7ZCL5
- A0A5F7ZCQ5
- A0A5F7ZCV5
- A0A5F7ZD40
- A0A5F7ZE46
- A0A5F7ZFH1
- A0A5F7ZFX2
- A0A5F7ZGK3
- A0A5F7ZH51
- A0A5F7ZHX7
- A0A5F7ZIT5
- A0A5F7ZJ30
- A0A5F7ZJF3
- A0A5F7ZJL8
- A0A5F7ZKA6
- A0A5F7ZKR3
- A0A5F7ZMK5
- A0A5F7ZN14
- A0A5F7ZPB2
- A0A5F7ZPV9
- A0A5F7ZPW1
- A0A5F7ZQ74
- A0A5F7ZRE2
- A0A5F7ZSE8
- A0A5F7ZSL0
- A0A5F7ZSP5
- A0A5F7ZTN1
- A0A5F7ZTN5
- A0A5F7ZUY3
- A0A5F7ZV33
- A0A5F7ZVC2
- A0A5F7ZWX8
- A0A5F7ZX33
- A0A5F7ZXV7
- A0A5F7ZZL1
- A0A5F7ZZL3
- A0A5F8A0M7
- A0A5F8A1V3
- A0A5F8A293
- A0A5F8A2C5
- A0A5F8A2Y6
- A0A5F8A3K4
- A0A5F8A4J4
- A0A5F8A4K7
- A0A5F8A4L4
- A0A5F8A4L6
- A0A5F8A558
- A0A5F8A564
- A0A5F8A5T6
- A0A5F8A669
- A0A5F8A688
- A0A5F8A6A3
- A0A5F8A6I0
- A0A5F8A6X0
- A0A5F8A7I8
- A0A5F8A7U1
- A0A5F8A8U6
- A0A5F8A9J6
- A0A5F8A9S7
- A0A5F8AA13
- A0A5F8AA36
- A0A5F8AAJ7
- A0A5F8AAT9
- A0A5F8AC30
- A0A5F8ACK7
- A0A5F8ACV0
- A0A5F8AD87
- A0A5F8ADK9
- A0A5F8AEC6
- A0A5F8AEN6
- A0A5F8AEP4
- A0A5F8AF53
- A0A5F8AFX7
- A0A5F8AH20
- A0A5F8AHF3
- A0A5F8AHJ0
- A0A5F8AHM0
- A0A5F8AHM8
- A0A5F8AHN5
- A0A5F8AHR8
- A0A5F8AID0
- A0A5F8AIF4
- A0A5F8AJ13
- A0A5F8ALX8
- A0A5F8AM35
- A0A5F8AMH6
- A0A5F8AMU8
- A0A5F8APP5
- A0A5F8AQ09
- A0A5F8AR38
- A0A5F8AS79
- A0A5F8ASN0
- A0A5F8ASW7
- A0A5F8ATX1
- CELF3 (CUGBP Elav-like family member 3)
- CELF4 (CUGBP Elav-like family member 4)
- CELF5 (CUGBP Elav-like family member 5)
- CELF6 (CUGBP Elav-like family member 6)
- DDX17 (DEAD-box helicase 17)
- EFL1 (elongation factor like GTPase 1)
- ESRP1 (epithelial splicing regulatory protein 1)
- ESRP2 (epithelial splicing regulatory protein 2)
- F7DC82
- GRSF1 (G-rich RNA sequence binding factor 1)
- HNRNPM
- L1TD1 (LINE1 type transposase domain containing 1)
- MYEF2 (myelin expression factor 2)
- PABPC1L (poly(A) binding protein cytoplasmic 1 like)
- PABPC1L2B (poly(A) binding protein cytoplasmic 1 like 2B)
- PABPC4L (poly(A) binding protein cytoplasmic 4 like)
- PABPC5 (poly(A) binding protein cytoplasmic 5)
- PIH1D1 (PIH1 domain containing 1)
- PIH1D2 (PIH1 domain containing 2)
- RBM12 (RNA binding motif protein 12)
- RBM12B (RNA binding motif protein 12B)
- RBM45 (RNA binding motif protein 45)
- SECISBP2L (SECIS binding protein 2 like)
- TIA1 (TIA1 cytotoxic granule associated RNA binding protein)
- TIAL1 (TIA1 cytotoxic granule associated RNA binding protein like 1)

Genes annotated directly: part of, IEA; IBA (8):
- HNRNPH3
- ELAVL4 (ELAV like RNA binding protein 4)
- ELAVL2 (ELAV like RNA binding protein 2)
- ELAVL3 (ELAV like RNA binding protein 3)
- RBMS1 (RNA binding motif single stranded interacting protein 1)
- RBMS3 (RNA binding motif single stranded interacting protein 3)
- CELF2 (CUGBP Elav-like family member 2)
- RBMS2 (RNA binding motif single stranded interacting protein 2)

Genes annotated directly: part of, IBA; IEA (13):
DHX9, EEF2, ELAVL1, HNRNPF, HNRNPR, HNRNPU, LOC703365, NPM1, PABPC1, PABPC4, RO60, SECISBP2, SYNCRIP

GO term: ribonucleoprotein complex
A macromolecular complex that contains both RNA and protein molecules.
Identifier: GO:1990904
Synonyms: protein-RNA complex; RNA-protein complex; RNP
Parent terms: is a protein-containing complex
Child terms with annotated genes: spliceosomal complex (200); telomerase holoenzyme complex (17); sno(s)RNA-containing ribonucleoprotein complex (22); small nuclear ribonucleoprotein complex (80); ribonuclease P complex (12); preribosome (97); RNAi effector complex (16); multi-eIF complex (1); ribosomal subunit (258); signal recognition particle (7); pre-snoRNP complex (7); translation initiation complex (2); cytosolic translation preinitiation complex (19); histone pre-mRNA 3'end processing complex (3); TERT-RMRP complex (1)
